GO term: arginine-tRNA ligase activity
Species: Macaca mulatta
Database: Gene Ontology annotations
Description: Catalysis of the reaction: ATP + L-arginine + tRNA(Arg) = AMP + diphosphate + L-arginyl-tRNA(Arg).
Identifier: GO:0004814
Synonyms: arginyl-tRNA synthetase activity
Parent terms: is a aminoacyl-tRNA ligase activity
Aspect: molecular function
Evidence codes: IBA biological aspect of ancestor; IEA electronic annotation

Genes annotated directly (3):
- DALRD3 (DALR anticodon binding domain containing 3): enables, IEA
- RARS1 (arginyl-tRNA synthetase 1): enables, IEA; IBA
- RARS2 (arginyl-tRNA synthetase 2, mitochondrial): enables, IEA; IBA
